Organism: Homo sapiens
Source: Harmonizome dataset HMDB Metabolites of Enzymes
Set type: metabolite
Association: protein-metabolite associations by manual literature curation
Measurement: association by literature curation

Genes (77):
ABCB4 PEBP1 PLA2G10 ATP8B2 PLSCR4 PITPNM1 PCTP CHPT1 PLA2G4D CEPT1 ATP8B1 PLD3 PLD2 PLA2G4F ATP8A2 PITPNM3 PLA2G5 CLC PNPLA6 LPCAT3 PLA2G6 PLA2G3 LCAT PLD4 ARFGAP1
PCYT1B MOGAT2 ATP10D PLTP LYPLA2 PLA2G12B PLB1 ATP8B3 PTDSS1 ATP11A PLA2G12A LRAT PITPNA CHKA LPCAT2 LPCAT1 PLCD3 ATP10A SGMS1 PLD1 PEMT PLD6 PLA2G4C PLA2G2E ATP9A
PLA2G15 PLA2G1B PLSCR1 PLSCR2 PLA2G2C ATP8B4 PLA2G2A PLA2G2F PITPNM2 PITPNB SCGB1A1 PEBP4 PLA2G4A PLA2G4E ATP11C PLSCR5 LYPLA1 APOA5 SGMS2 PLA2G4B PLA2G2D BDH1 ATP10B ATP11B PLSCR3
PCYT1A ATP8A1

Set: PC(18:0/24:1(15Z))
Link: http://www.hmdb.ca/metabolites/HMDB08059
